OXCT1
Homo sapiens, miEAA, NPInter mature

microRNAs (68):
- hsa-miR-130a-3p
- hsa-miR-4262
- hsa-miR-4251
- hsa-miR-181d-5p
- hsa-miR-548c-3p
- hsa-miR-429
- hsa-miR-2110
- hsa-miR-643
- hsa-miR-100-5p
- hsa-miR-340-3p
- hsa-miR-302c-3p
- hsa-miR-2115-3p
- hsa-miR-200c-3p
- hsa-miR-379-3p
- hsa-miR-586
- hsa-miR-200b-3p
- hsa-miR-630
- hsa-miR-330-3p
- hsa-miR-181a-3p
- hsa-miR-607
- hsa-miR-144-3p
- hsa-miR-145-3p
- hsa-miR-106a-3p
- hsa-miR-1253
- hsa-miR-195-3p
- hsa-miR-205-3p
- hsa-miR-656-3p
- hsa-miR-449b-3p
- hsa-miR-181c-3p
- hsa-miR-369-3p
- hsa-miR-877-3p
- hsa-miR-206
- hsa-miR-1179
- hsa-miR-17-3p
- hsa-miR-548e-3p
- hsa-miR-15b-3p
- hsa-miR-1243
- hsa-miR-3161
- hsa-miR-450b-3p
- hsa-miR-181b-5p
- hsa-miR-23b-3p
- hsa-miR-548a-3p
- hsa-miR-3153
- hsa-miR-142-3p
- hsa-miR-23a-3p
- hsa-miR-1236-3p
- hsa-miR-518a-3p
- hsa-miR-1296-5p
- hsa-miR-2054
- hsa-miR-32-3p
- hsa-miR-16-2-3p
- hsa-miR-762
- hsa-miR-508-3p
- hsa-miR-1-3p
- hsa-miR-876-3p
- hsa-miR-335-3p
- hsa-miR-548f-3p
- hsa-miR-185-3p
- hsa-miR-527
- hsa-miR-411-3p
- hsa-miR-613
- hsa-miR-3074-3p
- hsa-miR-337-3p
- hsa-miR-302a-3p
- hsa-miR-33b-3p
- hsa-miR-556-3p
- hsa-miR-4276
- hsa-miR-33a-3p
